Set: Abnormal Tongue Epithelium Morphology MP:0000764
Species: Mus musculus
Database: Enrichr library MGI Mammalian Phenotype Level 4 2024
Set type: genes associated with a phenotype
Resource: http://www.informatics.jax.org/

Genes (14):
- St14 (suppression of tumorigenicity 14 (colon carcinoma))
- Lamb3 (laminin, beta 3)
- Egfr (epidermal growth factor receptor)
- Krt16 (keratin 16)
- Krt5 (keratin 5)
- TP63
- Hoxc13 (homeobox C13)
- Klf4 (Kruppel-like transcription factor 4 (gut))
- Krt6a (keratin 6A)
- Itgb4 (integrin beta 4)
- Ngfr (nerve growth factor receptor (TNFR superfamily, member 16))
- Kdf1 (keratinocyte differentiation factor 1)
- Krt13 (keratin 13)
- Krt4 (keratin 4)
